microRNA set: uterus morphogenesis (GO:0061038)
Species: Mus musculus
Database: miEAA, GO Annotations indirect mature

microRNAs (19):
mmu-miR-511-3p mmu-miR-7b-5p mmu-miR-669m-3p mmu-miR-15a-5p mmu-miR-24-3p mmu-miR-448-3p mmu-miR-340-5p mmu-miR-466f-3p mmu-miR-669k-3p mmu-miR-758-3p mmu-miR-669i mmu-miR-211-5p mmu-miR-669j mmu-miR-692 mmu-miR-669h-3p mmu-miR-96-5p mmu-miR-204-5p mmu-miR-675-3p mmu-miR-324-3p
